Organism: Homo sapiens
Source: Probes & Drugs

Targets (27):
- ADRA1A (adrenoceptor alpha 1A): biochemical pActivity 9.18
- ADRA1B (adrenoceptor alpha 1B): antagonist; biochemical pActivity 9.2; cellular pActivity 9.02
- ADRA1D (adrenoceptor alpha 1D): biochemical pActivity 9.18
- ALDH1A1 (aldehyde dehydrogenase 1 family member A1): biochemical pActivity 4.45
- ALOX12 (arachidonate 12-lipoxygenase, 12S type): biochemical pActivity 5.35
- CHRM1 (cholinergic receptor muscarinic 1): biochemical pActivity 5.18
- CYP2D6 (cytochrome P450 family 2 subfamily D member 6 (gene/pseudogene)): biochemical pActivity 4.95
- CYP3A4 (cytochrome P450 family 3 subfamily A member 4): biochemical pActivity 5.15
- DRD1 (dopamine receptor D1): biochemical pActivity 5.35
- DRD2 (dopamine receptor D2): biochemical pActivity 7.33
- DRD3 (dopamine receptor D3): biochemical pActivity 8.47
- GLA (galactosidase alpha): biochemical pActivity 5.0
- HIF1A (hypoxia inducible factor 1 subunit alpha): biochemical pActivity 4.8
- HPGD (15-hydroxyprostaglandin dehydrogenase): biochemical pActivity 4.45
- HSD17B10 (hydroxysteroid 17-beta dehydrogenase 10): biochemical pActivity 4.5
- HTR1A (5-hydroxytryptamine receptor 1A): antagonist; biochemical pActivity 9.4; cellular pActivity 8.35
- HTR1B (5-hydroxytryptamine receptor 1B): biochemical pActivity 5.97
- HTR1F (5-hydroxytryptamine receptor 1F): partial agonist; biochemical pActivity 6.7
- HTR2A (5-hydroxytryptamine receptor 2A): biochemical pActivity 6.22
- HTR2C (5-hydroxytryptamine receptor 2C): biochemical pActivity 5.39
- HTR3A (5-hydroxytryptamine receptor 3A): biochemical pActivity 6.0
- HTR7 (5-hydroxytryptamine receptor 7): biochemical pActivity 6.55; cellular pActivity 8.14
- KDM4E (lysine demethylase 4E): biochemical pActivity 4.45
- KMT2A (lysine methyltransferase 2A): biochemical pActivity 4.4
- MEN1 (menin 1): biochemical pActivity 4.4
- NFO: biochemical pActivity 7.05
- PTPN11 (protein tyrosine phosphatase non-receptor type 11): biochemical pActivity 5.1

Compound: NAN-190
